# histamine secretion by mast cell

Organism: Rattus norvegicus
Source: Gene Ontology annotations
Aspect: biological process
Evidence codes: IMP mutant phenotype; ISO sequence orthology

The regulated release of histamine by a mast cell or group of mast cells.

Genes annotated directly (7):
- Adora3 (adenosine A3 receptor): acts upstream of or within, ISO
- Btk (Bruton tyrosine kinase): involved in, IMP PMID:12220673
- Lyn (LYN proto-oncogene, Src family tyrosine kinase): involved in, IMP PMID:16177098
- Rab44 (RAB44, member RAS oncogene family): acts upstream of or within, ISO
- Slc18a2 (solute carrier family 18 member A2): involved in, ISO
- Snap23 (synaptosome associated protein 23): involved in, ISO
- Ywhaz (tyrosine 3-monooxygenase/tryptophan 5-monooxygenase activation protein, zeta): involved in, IMP PMID:12499633

Identifier: GO:0002553
Parent terms: is a histamine secretion involved in inflammatory response; is a establishment of localization in cell; is a exocytic process; part of mast cell degranulation
